MP_DECREASED_HEART_ATRIUM_SIZE
Mus musculus, MSigDB 2026.2.Mm, Mammalian Phenotype Ontology

reduced average size of either one or both of the heart atria compared to the average for a particular population

Exact source: MP:0031577

Members (10):
- Pard3 (par-3 family cell polarity regulator)
- Has2 (hyaluronan synthase 2)
- Grk2 (G protein-coupled receptor kinase 2)
- Smg9 (SMG9 nonsense mediated mRNA decay factor)
- Nipbl (NIPBL cohesin loading factor)
- Ntf3 (neurotrophin 3)
- Fgfr2 (fibroblast growth factor receptor 2)
- Hexim1 (hexamethylene bis-acetamide inducible 1)
- Carm1 (coactivator-associated arginine methyltransferase 1)
- Tbx5 (T-box 5)
